Organism: Homo sapiens
Source: miEAA, miRWalk GO mature

microRNAs (30):
hsa-let-7f-5p hsa-miR-145-5p hsa-miR-27b-3p hsa-miR-126-3p hsa-miR-126-5p hsa-miR-18a-5p hsa-miR-26b-5p hsa-miR-125b-5p hsa-miR-146b-5p hsa-miR-31-5p hsa-miR-138-5p hsa-miR-29b-3p hsa-miR-125a-5p hsa-miR-132-3p hsa-miR-106b-3p hsa-mir-31 hsa-miR-423-3p hsa-miR-27a-3p hsa-miR-451a hsa-miR-21-5p hsa-miR-143-3p hsa-miR-9-5p hsa-miR-124-3p hsa-miR-204-5p hsa-miR-140-5p
hsa-miR-335-5p hsa-miR-17-5p hsa-miR-222-3p hsa-miR-100-5p hsa-miR-338-3p

microRNA set: GO0030574 collagen catabolic process
